# type 2 immune response (GO:0042092)

Organism: Homo sapiens
Source: miEAA, GO Annotations indirect mature

microRNAs (25):
hsa-let-7c-5p, hsa-miR-106a-5p, hsa-miR-10a-5p, hsa-miR-124-3p, hsa-miR-127-3p, hsa-miR-130a-3p, hsa-miR-155-5p, hsa-miR-187-3p, hsa-miR-194-5p, hsa-miR-197-3p, hsa-miR-19a-3p, hsa-miR-205-5p, hsa-miR-21-5p, hsa-miR-24-3p, hsa-miR-30b-5p, hsa-miR-335-5p, hsa-miR-339-5p, hsa-miR-340-5p, hsa-miR-346, hsa-miR-34a-5p, hsa-miR-429, hsa-miR-503-3p, hsa-miR-544a, hsa-miR-9-5p, hsa-miR-98-5p
